# cell development

Organism: Mus musculus
Source: miEAA, miRPathDB GO Biological process mature

microRNAs (5):
- mmu-miR-135b-5p
- mmu-miR-27a-5p
- mmu-miR-1948-3p
- mmu-miR-133b-3p
- mmu-miR-135a-5p
